# PMC3731278-pone.0070442.s005.docx-0-up-regulation

Organism: Homo sapiens
Source: Enrichr library Rummagene signatures
Set type: gene sets mined from supplementary tables of open-access papers
Resource: https://rummagene.com/

Labelled up (26):
- KLF7 (KLF transcription factor 7)
- TP53INP2 (tumor protein p53 inducible nuclear protein 2)
- ZFP36 (ZFP36 zinc finger CCCH-type)
- CELSR1 (cadherin EGF LAG seven-pass G-type receptor 1)
- KLF13 (KLF transcription factor 13)
- YWHAG (tyrosine 3-monooxygenase/tryptophan 5-monooxygenase activation protein gamma)
- ATXN1 (ataxin 1)
- PPP1R2B (PPP1R2 family member B)
- VAT1 (vesicle amine transport 1)
- PRDM1 (PR/SET domain 1)
- INSIG1 (insulin induced gene 1)
- MAP1LC3B (microtubule associated protein 1 light chain 3 beta)
- SH3BGRL3 (SH3 domain binding glutamate rich protein like 3)
- PPP1R2 (protein phosphatase 1 regulatory inhibitor subunit 2)
- ANTXR2 (ANTXR cell adhesion molecule 2)
- TMEM50B (transmembrane protein 50B)
- ACVR1 (activin A receptor type 1)
- CCDC92 (coiled-coil domain containing 92)
- SHC4 (SHC adaptor protein 4)
- PPP1R2P1 (protein phosphatase 1 regulatory inhibitor subunit 2 pseudogene 1)
- SLC1A1 (solute carrier family 1 member 1)
- HOOK3 (hook microtubule tethering protein 3)
- FOXF2 (forkhead box F2)
- MAP1LC3B2 (microtubule associated protein 1 light chain 3 beta 2)
- FOXQ1 (forkhead box Q1)
- BHLHE41 (basic helix-loop-helix family member e41)

Study: PMC3731278
